Organism: Arabidopsis thaliana
Source: Gene Ontology annotations
Aspect: molecular function
Evidence codes: IBA biological aspect of ancestor; IDA direct assay; IEA electronic annotation; IPI physical interaction

Genes annotated directly (5):
- AFB5: enables, IPI with SHY2 PMID:26976444; IBA; IEA
- AFB4 (RNI-like superfamily protein): enables, IPI with SHY2 PMID:26976444; IBA; IEA
- GER3 (germin 3): enables, IPI with TMK1 PMID:37979582; IEA
- TIR1 (F-box/RNI-like superfamily protein): enables, IDA PMID:15917797; IBA
- GER1: enables, IPI with TMK1 PMID:37979582; IEA

Genes annotated directly: enables, IBA (4):
- AFB2
- AT5G67140 (F-box/RNI-like superfamily protein)
- GRH1 (GRR1-like protein 1)
- AFB3

GO term: auxin receptor activity
Combining with auxin and transmitting the signal in the cell to initiate a change in cell activity. Auxin is a plant hormone (phytohormone).
Identifier: GO:0038198
Parent terms: is a signaling receptor activity
